leukotriene B4 receptor activity
Canis lupus familiaris, Gene Ontology annotations

Combining with leukotriene B4, LTB4, to initiate a change in cell activity. Leukotriene B4 is also known as (6Z, 8E, 10E, 14Z)-(5S, 12R)-5,12-dihydroxyicosa-6,8,10,14-tetraen-1-oate.

Identifier: GO:0001632
Parent terms: is a leukotriene receptor activity
Aspect: molecular function
Evidence codes: IBA biological aspect of ancestor; IEA electronic annotation

Genes annotated directly (1):
- LTB4R2 (leukotriene B4 receptor 2): enables, IBA; IEA
